phosphopantothenoylcysteine decarboxylase activity
Candida albicans SC5314, Gene Ontology annotations

Catalysis of the reaction: N-[(R)-4-phosphonatopantothenoyl]-L-cysteinate + H+ = CO2 + pantetheine 4'-phosphate.

Identifier: GO:0004633
Parent terms: is a carboxy-lyase activity
Aspect: molecular function
Evidence codes: IBA biological aspect of ancestor

Genes annotated directly (2):
- CAB3: enables, IBA
- HAL3: enables, IBA
